# PMC4450512-elife07186s003.xlsx-1hr-FGF PD Down

Organism: Homo sapiens
Source: Enrichr library Rummagene signatures
Set type: gene sets mined from supplementary tables of open-access papers
Resource: https://rummagene.com/

Labelled down (48):
IER2, ARID3B, PARD6B, IRF2BPL, PIM3, SEMA7A, EGR4, NOCT, ZSWIM4, PHLDA1, KCTD11, SMAD7, EGR2, JUNB, TCIM, SERTAD1, ERRFI1, PLK3, MYCN, MAP3K14, DUSP5, SPRY2, HOMER1, IRF2BP2, FOSB,
EREG, MAFF, F2RL1, TRIB1, HES1, F3, GCNT2, EGR3, DUSP4, DUSP6, IER5L, HBEGF, ARC, BHLHE40, LFNG, EPHA2, SPRY4, KLHDC8A, ZFP36L2, FOS, EGR1, DNAJB1, KLF10

Study: PMC4450512
